# FOXN3 (forkhead box N3)

Organism: Homo sapiens
Source: ChEA3 tissue library, other lower GI
Content: genes co-expressed with the factor in samples of this tissue

Co-expressed genes (300):
CERS6, PDZK1, FUT4, NBPF1, REP15, MGAT2, C3orf85, TCP10L3, LMO7, NFATC3, YTHDF3, CD101, TBC1D14, FLVCR2, FOXC2, RNF103, DIP2C-AS1, SULT1A1, PDPK1, TMEM238L, TRPM5, TSPEAR, SEC16B, ANO5, RP11-146B14.1,
CALR4P, HAPSTR1, MAPKBP1, NUTM2A, NKX2-2, NT5C1B, CALM1, RP11-453E17.3, GIMD1, PDXDC1, MALL, DEFB131A, ADRB3, MROH3P, FAM91A1, SIGLEC17P, RP11-50E11.2, OVOL1, AC093724.2, FOXD3, RP11-77K12.5, RP1-152L7.5, MYOT, XKR7, HTR3E,
RP11-309L24.4, CDH9, LDHAL6B, RP11-295P9.13, CHRNB2, BMS1P3, RP11-756A22.7, IFNWP19, RP5-875O13.7, RP11-64D22.5, PARGP1, ZNF831, MYH2, PHB1P8, TLX1, RP11-83J16.3, FIGNL2, ZNF101P2, BMS1P2, NBPF7P, BRINP3, C5orf67, FMO2, HNRNPA1P17, SKOR1,
CDRT15, AC068279.3, TMEM229A, RP11-96C23.11, KCNJ10, RP11-576N17.3, AP003419.11, PRSS3, AP002884.2, ENPP7P4, GPN1, RP11-419C5.2, IMPA1P1, PPP1R2, RP11-141C7.2, AF011889.5, MGAM2, AP1B1P1, KRT18P63, NBPF4, CTC-250P20.2, RPL23AP1, ZNRF2P2, STRIP1, CADM3,
MYH1, CD99P1, RPSAP41, RP11-495P10.10, SVIL2P, ZNF705EP, F11, HSD3B1, ENPP7P8, ENPP7P2, LRRC8B, MRPL35P2, BRI3BP, RPS21P4, SULT1A3, RP11-440I14.4, ACKR5, FBP2, LRRC37A15P, PTCHD3P1, DNMT3L, RP11-755J8.1, SMURF2P1, RP11-885B4.2, RAB44,
UBE2L2, HNRNPA1P9, AC130709.1, HNRNPA1P7, AC213203.1, AC010547.9, PCBP2, KRT89P, RP11-100G15.12, MYADML2, PGBD4P3, PTMAP3, RP13-210D15.9, OR52V1P, CPSF1P1, CTXN2, HNRNPA1P62, H2BP2, PRSS51, UBE2L4, RP11-903H12.5, RP11-481L19.2, KDM8, SNX18P2, ZBTB45P1,
MOXD2P, OR8T1P, PKD1L3, RFPL3S, NPM1P43, SIGLEC6, RPL7P60, CDX1, SPTLC1P1, MKRN3, RP11-1223D19.2, BMS1P1, KRT73, CALHM6, AC055876.1, ZBTB32, BEND3P3, OR2A1, HMGN2P28, VPS11, RP11-23J9.7, RP11-848G14.2, GCOM1, UOX, CDR1,
HCG27, RP11-128B16.5, ANTXRL, API5P2, RP11-481L19.3, DEFB109D, PDZK1P1, LRRC77P, RP11-23J9.6, BTG1P1, TRGV4, DCP1A, OR5BK1P, ACTN3, AC007283.4, BMS1P7, SNX18P26, CH17-478G19.2, AKR1C8, GOLGA7B, RP11-303G3.6, RBBP4P2, ENPP7P7, RP11-382B18.5, HNRNPA1P33,
PFN1P9, AC090958.5, CYP4F23P, FAM25G, RP4-614O4.11, RP11-55J15.2, OR52H2P, CEACAM20, AC010642.2, RP11-403F21.4, SLC25A24P1, CTD-2547E10.6, MRPS6P2, RP11-690I21.3, NBPF6, RP11-69H7.2, BMS1P21, AC025263.3, LINC03124, RP11-214K3.25, NBPF5P, AC096579.13, CRHBP, GPR79P, BP-2171C21.2,
RP11-433C9.3, GREP1, RPS9P1, OR56B4, RP11-702H23.2, PARG, FAM187B2P, PTMAP4, TRBV11-1, RP11-369J21.13, ST3GAL1P1, BPHL, OR10Y1P, ANTXRLP1, ZNF839P1, RP5-1059H15.1, VENTXP6, TRBV27, IDS, RP11-586K12.13, HCG22, OOSP1, TRGV3, AC007228.8, RP11-10K17.3,
ABCB1, MAL2, PPP1R2P1, RP11-84A14.6, AL365273.1, AKR1C7P, CHRM1, RPL23AP81, CPLX3, RP11-123K3.4, RBMY2TP, HMGN2P47, CAPN3, ENPP7P3, SLC6A21P, XX-FW81066F1.2, ATXN3L, NLRP3P1, CCDC179, XXBAC-BPG181B23.6, RP11-505K9.4, OR8B7P, RP4-631H13.6, LILRP2, RP11-15B24.3,
RP11-402G3.5, SULT1A4, GS1-600G8.4, RP11-141C7.5, GLUD1P6, RP11-12A20.11, RBBP4P1, SULT1A2, RPL23AP18, DEFB109B, PIK3R6, AC073464.7, SMIM31, PPP2R2D, RP11-403I13.9, TRGV1, RNY4P13, DFFBP1, RP1-172H20.4, ACSM4, RP1-172N19.1, SCAMP1, CCDC196, RTL1, HSFY2
